nasopharynx carcinoma
Xenopus laevis, Alliance of Genome Resources disease annotations

A pharynx cancer that is located in the nasopharynx, the uppermost region of the pharynx or throat, where the nasal passages and auditory tubes join the remainder of the upper respiratory tract.

Identifier: DOID:9261
Synonyms: cancer of nasopharynx; cancer of the nasopharynx; malignant nasopharyngeal tumor; malignant neoplasm of nasopharynx; nasopharyngeal cancer; nasopharyngeal cancers
Parent terms: is a respiratory system cancer; is a pharynx cancer; is a carcinoma; is a Nasopharyngeal Neoplasms
Evidence codes: IEA electronic annotation

Associated genes (87):
- cyp2k4.4.L (cytochrome P450 family 2 subfamily k member 4 gene 4 L homeolog): implicated via orthology, IEA based on CYP2E1 (Hsa)
- tet2.L (tet methylcytosine dioxygenase 2 L homeolog): implicated via orthology, IEA based on TET2 (Hsa)
- ddr2.L (discoidin domain receptor tyrosine kinase 2 L homeolog): marker via orthology, IEA based on DDR2 (Hsa)
- fosl2.S (FOS-like antigen 2 S homeolog): marker via orthology, IEA based on FOSL2 (Hsa)
- snrpf.S (small nuclear ribonucleoprotein polypeptide F S homeolog): marker via orthology, IEA based on SNRPF (Hsa)
- kmt2c.S (lysine methyltransferase 2C S homeolog): marker via orthology, IEA based on KMT2C (Hsa)
- rac1.L (Rac family small GTPase 1 L homeolog): marker via orthology, IEA based on RAC1 (Hsa)
- flt1.L (fms-related tyrosine kinase 1 L homeolog): marker via orthology, IEA based on FLT1 (Hsa)
- kdr.S (kinase insert domain receptor S homeolog): marker via orthology, IEA based on KDR (Hsa)
- xrcc1.L (X-ray repair complementing defective repair in Chinese hamster cells 1 L homeolog): implicated via orthology, IEA based on XRCC1 (Hsa)
- gpx1.L (glutathione peroxidase 1 L homeolog): implicated via orthology, IEA based on GPX1 (Hsa)
- src.S (SRC proto-oncogene, non-receptor tyrosine kinase S homeolog): marker via orthology, IEA based on SRC (Hsa)
- erbb3.L (erb-b2 receptor tyrosine kinase 3 L homeolog): marker via orthology, IEA based on ERBB3 (Hsa)
- calr.S (calreticulin homeolog S): marker via orthology, IEA based on CALR (Hsa)
- erbb3.S (erb-b2 receptor tyrosine kinase 3 S homeolog): marker via orthology, IEA based on ERBB3 (Hsa)
- tp53.L (tumor protein p53 L homeolog): implicated via orthology, IEA based on TP53 (Hsa)
- jak2.L (Janus kinase 2 (a protein tyrosine kinase) L homeolog): marker via orthology, IEA based on JAK2 (Hsa)
- src.L (SRC proto-oncogene, non-receptor tyrosine kinase L homeolog): marker via orthology, IEA based on SRC (Hsa)
- mst1r.L (macrophage stimulating 1 receptor L homeolog): implicated via orthology, IEA based on MST1R (Hsa)
- tp53.S (tumor protein p53 S homeolog): implicated via orthology, IEA based on TP53 (Hsa)
- vegfa.S (vascular endothelial growth factor A S homeolog): marker via orthology, IEA based on VEGFA (Hsa)
- fubp1.L (far upstream element binding protein 1 L homeolog): marker via orthology, IEA based on FUBP1 (Hsa)
- kdr.L (kinase insert domain receptor L homeolog): marker via orthology, IEA based on KDR (Hsa)
- ezh2.S (enhancer of zeste 2 polycomb repressive complex 2 subunit S homeolog): marker via orthology, IEA based on EZH2 (Hsa)
- ccnd2.L (cyclin D2 L homeolog): marker via orthology, IEA based on CCND2 (Hsa)
- chrna5.L (cholinergic receptor nicotinic alpha 5 subunit L homeolog): implicated via orthology, IEA based on CHRNA5 (Hsa)
- kdm3a.S (lysine (K)-specific demethylase 3A S homeolog): marker via orthology, IEA based on KDM3A (Hsa)
- jak2.S (Janus kinase 2 (a protein tyrosine kinase) S homeolog): marker via orthology, IEA based on JAK2 (Hsa)
- kdm3a.L (lysine (K)-specific demethylase 3A L homeolog): marker via orthology, IEA based on KDM3A (Hsa)
- spen.S (spen family transcriptional repressor S homeolog): marker via orthology, IEA based on SPEN (Hsa)
- gstm1.S (glutathione S-transferase mu 1 S homeolog): marker via orthology, IEA based on GSTM1 (Hsa)
- vegfa.L (vascular endothelial growth factor A L homeolog): marker via orthology, IEA based on VEGFA (Hsa)
- bcl2.L (B-cell CLL/lymphoma 2 L homeolog): marker via orthology, IEA based on BCL2 (Hsa)
- ddr2.S (discoidin domain receptor tyrosine kinase 2 S homeolog): marker via orthology, IEA based on DDR2 (Hsa)
- tet2.S (tet methylcytosine dioxygenase 2 S homeolog): implicated via orthology, IEA based on TET2 (Hsa)
- kmt2c.L (lysine methyltransferase 2C L homeolog): marker via orthology, IEA based on KMT2C (Hsa)
- grin2a.L (glutamate receptor, ionotropic, N-methyl D-aspartate 2A L homeolog): marker via orthology, IEA based on GRIN2A (Hsa)
- ezh2.L (enhancer of zeste 2 polycomb repressive complex 2 subunit L homeolog): marker via orthology, IEA based on EZH2 (Hsa)
- arid1a.S (AT-rich interaction domain 1A S homeolog): marker via orthology, IEA based on ARID1A (Hsa)
- atm.L (ATM serine/threonine kinase L homeolog): marker via orthology, IEA based on ATM (Hsa)
- snrpg.L (small nuclear ribonucleoprotein polypeptide G L homeolog): marker via orthology, IEA based on SNRPG (Hsa)
- trpa1.L (transient receptor potential cation channel, subfamily A, member 1 L homeolog): marker via orthology, IEA based on TRPA1 (Hsa)
- ppia.L (peptidylprolyl isomerase A (cyclophilin A) L homeolog): marker via orthology, IEA based on PPIA (Hsa)
- snrpe.S (small nuclear ribonucleoprotein polypeptide E S homeolog): marker via orthology, IEA based on SNRPE (Hsa)
- stat3.L (signal transducer and activator of transcription 3 gene 1 L homeolog): marker via orthology, IEA based on STAT3 (Hsa)
- xrcc1.S (X-ray repair complementing defective repair in Chinese hamster cells 1 S homeolog): implicated via orthology, IEA based on XRCC1 (Hsa)
- clptm1l.S (CLPTM1-like S homeolog): marker via orthology, IEA based on CLPTM1L (Hsa) | implicated via orthology, IEA based on CLPTM1L (Hsa)
- wrap53.L (WD repeat containing, antisense to TP53 L homeolog): marker via orthology, IEA based on WRAP53 (Hsa)
- cxcr4.L (C-X-C motif chemokine receptor 4 L homeolog): marker via orthology, IEA based on CXCR4 (Hsa)
- gpx1.S (glutathione peroxidase 1 S homeolog): implicated via orthology, IEA based on GPX1 (Hsa)
- rad52.S (RAD52 homolog, DNA repair protein S homeolog): marker via orthology, IEA based on RAD52 (Hsa)
- snrpd1.S (small nuclear ribonucleoprotein D1 polypeptide S homeolog): marker via orthology, IEA based on SNRPD1 (Hsa)
- snrpd1.L (small nuclear ribonucleoprotein D1 polypeptide L homeolog): marker via orthology, IEA based on SNRPD1 (Hsa)
- calr.L (calreticulin homeolog L): marker via orthology, IEA based on CALR (Hsa)
- tert.L (telomerase reverse transcriptase L homeolog): marker via orthology, IEA based on TERT (Hsa)
- nos2.S (nitric oxide synthase 2 S homeolog): implicated via orthology, IEA based on NOS2 (Hsa)
- fgfr4.L (fibroblast growth factor receptor 4 L homeolog): marker via orthology, IEA based on FGFR4 (Hsa)
- efnb2.S (ephrin B2 S homeolog): marker via orthology, IEA based on EFNB2 (Hsa)
- fubp1.S (far upstream element binding protein 1 S homeolog): marker via orthology, IEA based on FUBP1 (Hsa)
- xpc.L (xeroderma pigmentosum, complementation group C L homeolog): implicated via orthology, IEA based on XPC (Hsa)
- trpa1.S (transient receptor potential cation channel, subfamily A, member 1 S homeolog): marker via orthology, IEA based on TRPA1 (Hsa)
- map2k4.S (mitogen-activated protein kinase kinase 4 S homeolog): implicated via orthology, IEA based on MAP2K4 (Hsa)
- chrna5.S (cholinergic receptor nicotinic alpha 5 subunit S homeolog): implicated via orthology, IEA based on CHRNA5 (Hsa)
- map2k4.L (mitogen-activated protein kinase kinase 4 L homeolog): implicated via orthology, IEA based on MAP2K4 (Hsa)
- efnb2.L (ephrin B2 L homeolog): marker via orthology, IEA based on EFNB2 (Hsa)
- flt1.S (fms-related tyrosine kinase 1 S homeolog): marker via orthology, IEA based on FLT1 (Hsa)
- dab2ip.S (DAB2 interacting protein S homeolog): marker via orthology, IEA based on DAB2IP (Hsa)
- grin2a.S (glutamate receptor, ionotropic, N-methyl D-aspartate 2A S homeolog): marker via orthology, IEA based on GRIN2A (Hsa)
- ccnd2.S (cyclin D2 S homeolog): marker via orthology, IEA based on CCND2 (Hsa)
- mst1r.S (macrophage stimulating 1 receptor S homeolog): implicated via orthology, IEA based on MST1R (Hsa)
- nos3.L (nitric oxide synthase 3 L homeolog): implicated via orthology, IEA based on NOS3 (Hsa)
- nos2.L (nitric oxide synthase 2 L homeolog): implicated via orthology, IEA based on NOS2 (Hsa)
- snrpf.L (small nuclear ribonucleoprotein polypeptide F L homeolog): marker via orthology, IEA based on SNRPF (Hsa)
- atr.L (ATR serine/threonine kinase L homeolog): marker via orthology, IEA based on ATR (Hsa)
- arid1a.L (AT-rich interaction domain 1A L homeolog): marker via orthology, IEA based on ARID1A (Hsa)
- ppia.S (peptidylprolyl isomerase A (cyclophilin A) S homeolog): marker via orthology, IEA based on PPIA (Hsa)
- cxcr4.S (C-X-C motif chemokine receptor 4 S homeolog): marker via orthology, IEA based on CXCR4 (Hsa)
- brca1.L (breast cancer 1 L homeolog): implicated via orthology, IEA based on BRCA1 (Hsa)
- fosl2.L (FOS-like antigen 2 L homeolog): marker via orthology, IEA based on FOSL2 (Hsa)
- fgfr4.S (fibroblast growth factor receptor 4 S homeolog): marker via orthology, IEA based on FGFR4 (Hsa)
- snrpe.L (small nuclear ribonucleoprotein polypeptide E L homeolog): marker via orthology, IEA based on SNRPE (Hsa)
- snrpg.S (small nuclear ribonucleoprotein polypeptide G S homeolog): marker via orthology, IEA based on SNRPG (Hsa)
- ddr2l.S (discoidin domain receptor tyrosine kinase 2 like S homeolog): marker via orthology, IEA based on DDR2 (Hsa)
- mapk14.S (mitogen-activated protein kinase 14 S homeolog): implicated via orthology, IEA based on MAPK14 (Hsa)
- dab2ip.L (DAB2 interacting protein L homeolog): marker via orthology, IEA based on DAB2IP (Hsa)
- bcl2.S (B-cell CLL/lymphoma 2 S homeolog): marker via orthology, IEA based on BCL2 (Hsa)
- spen.L (spen family transcriptional repressor L homeolog): marker via orthology, IEA based on SPEN (Hsa)
